Organism: Xenopus tropicalis
Source: Gene Ontology annotations
Aspect: biological process
Evidence codes: IBA biological aspect of ancestor; IEA electronic annotation

Genes annotated directly (5):
- aldh6a1 (aldehyde dehydrogenase 6 family member A1): involved in, IBA
- bcat1 (branched chain amino-acid transaminase 1, cytosolic): involved in, IBA
- bcat2 (branched chain amino-acid transaminase 2, mitochondrial): involved in, IBA
- hibadh (3-hydroxyisobutyrate dehydrogenase): acts upstream of or within, IEA | involved in, IBA
- hibch (3-hydroxyisobutyryl-CoA hydrolase): acts upstream of or within, IEA | involved in, IBA

GO term: L-valine catabolic process
The chemical reactions and pathways resulting in the breakdown of L-valine.
Identifier: GO:0006574
Synonyms: valine breakdown; valine catabolism; valine degradation
Parent terms: is a branched-chain amino acid catabolic process; is a proteinogenic amino acid catabolic process
